Organism: Mus musculus
Source: Alliance of Genome Resources curated wild-type expression
Aspect: anatomical structure

Genes expressed here (1):
- Lgals3 (lectin, galactose binding, soluble 3): (TS27, immunohistochemistry) PMID:12649736

Further genes annotated to more specific terms (16):
Capn3 Capn2 Maf Smad4 Tob1 Prox1 Dcp2 Tob2 Capn10 Ccnd2 Mapk8 Cnn3 Cpeb2 Bfsp1 Cdc42 Btg1

Structure: lens zone
Identifier: EMAPA:38275
Parent terms: part of lens
Child terms with annotated genes: lens pre-germinative zone (2); lens germinative zone (2); lens transition zone (16)
